COL19A1
Homo sapiens, Harmonizome dataset Pathway Commons Protein-Protein Interactions

collagen, type XIX, alpha 1. This gene encodes the alpha chain of type XIX collagen, a member of the FACIT collagen family (fibril-associated collagens with interrupted helices). Although the function of this collagen is not known, other members of this collagen family are found in association with fibril-forming collagens such as type I and II, and serve to maintain the integrity of the extracellular matrix. The transcript produced from this gene has an unusually large 3' UTR which has not been completely sequenced. [provided by RefSeq, Jul 2008] (NCBI Entrez Gene Database, 1310)

Link: http://www.ncbi.nlm.nih.gov/gene/1310
Set type: interacting protein
Association: protein-protein associations from low-throughput or high-throughput protein-protein interaction data
Measurement: association by data aggregation

Genes (11):
PPIB, P3H3, PLOD3, COLGALT2, COLGALT1, P3H1, P3H2, PLOD2, CAND1, PLOD1, CRTAP
